SAR1A
Homo sapiens, Harmonizome dataset Pathway Commons Protein-Protein Interactions

secretion associated, Ras related GTPase 1A.  (NCBI Entrez Gene Database, 56681)

Link: http://www.ncbi.nlm.nih.gov/gene/56681
Set type: interacting protein
Association: protein-protein associations from low-throughput or high-throughput protein-protein interaction data
Measurement: association by data aggregation

Genes (930):
PRMT5, ATP1A1, CDIPT, USP39, CTNND1, PLA2G4B, PTPN9, LRPPRC, STXBP5, RSF1, LGALS4, TNFAIP8, SNRPA, TRRAP, ERGIC1, TTC9C, SCCPDH, TSPAN8, SNX12, LBR, ST13, ADD3, LIN7C, CHMP1B, PPP1R9B,
SKP1, VPS51, EIF2D, ACADVL, ANP32B, CLIC2, LGR5, ILKAP, SRSF3, GNB1, G3BP1, CAPZA1, RIMS1, XPO7, EIF2B1, NUP210, AP3S1, CENPV, PRAF2, MVP, SLC25A24, RPL24, HTT, AGK, CHMP1A,
BLOC1S6, NAT10, PRKCB, ECPAS, CNOT9, SCARB2, AP2A1, KRT1, TLN1, SWAP70, RPS24, PRDX3, UBE2L3, BCAP31, SEPTIN8, PIK3C2B, ATP6V0C, GALE, ANXA9, RPL6, NSMCE3, VCL, SEC22B, LRP10, PLEKHA7,
PLEKHA2, SEC31A, ACBD5, YWHAZ, CDK4, STXBP3, DHX15, CANX, AFDN, VIPAS39, BMP2K, VPS18, DDX18, ANXA6, STX3, KIF4A, ITGA4, SCAMP2, GNPAT, ALDOA, AKT1S1, SMAD2, PLEKHG3, SNPH, EXOC5,
RAB18, TRAF3, PPP2CA, PFKL, POLR2C, CLIC1, RAB5B, PSMB3, UNC93B1, EIF1B, PRKCD, FNTA, RPL13A, KLC4, VAMP7, BAG6, TK1, GLRX3, TMEM109, CPSF7, ITGA5, RAB10, GPRC5A, AARS1, RHOT1,
ATM, TRAPPC3, SCP2, PDCD10, NIPSNAP1, GAR1, PDLIM5, FLNB, NDUFA2, SNRPB, BAG2, ANKRD11, ATP6V1B2, U2AF1, ERGIC3, AP2A2, NARS1, MCM3, PTP4A1, ARL8A, RAB13, XPO1, CDC42BPB, KPNB1, QARS,
RASL11A, CPNE3, DUSP3, MAPK14, ATP6V1C2, DYNC1LI2, NECAP2, PSMD13, SRSF9, RTN3, TRAF6, FLOT2, GLYR1, PDCD5, RPL14, CLTC, STX18, ZW10, CACYBP, XPOT, RHEB, GDI2, EIF2B4, ACSL5, ANXA2,
POTEE, RPN2, FERMT3, GNAI1, H2BC12L, WASHC2A, KIF2A, ILF3, RPL8, CHD4, GNAS, LDHB, MYL12B, RABAC1, TM9SF1, GNAI3, ACOT13, MAP2K4, PSMA2, HNRNPK, PELP1, MTOR, SNX5, FANCI, EXOC4,
SYNJ2BP, YTHDF2, HADHA, PHB1, EXOC3, JAK1, NUDC, EPS15, EHD1, SEC61A1, RPL10A, SEPTIN2, STARD5, TAP2, CTNNB1, NACA, FLOT1, H2BC11, AP3D1, ARHGAP1, RAP1B, UBE2M, GIGYF2, AHNAK, RPL29,
EEF2, VPS33B, RAB35, ATP6V1G1, COPZ1, AP1M2, ACTBL2, SGK3, TP53BP2, STON2, MARK2, DOCK5, CALR, TPM3, KRT5, ILK, RPL21, VPS33A, GOSR1, TMOD2, PFKP, SRI, SUPT5H, ADRM1, MYL4,
H2AC1, CDH1, AIP, PAICS, FDFT1, RUVBL2, SNAPIN, KIFC1, PLEC, HDAC1, PRKAG1, HMGB2, CYTH3, ATP5F1A, AP1G1, EIF3F, GOPC, COG3, RPL15, RHOT2, MRTO4, NHP2, PPP4R3A, MARCKSL1, PIN1,
H2AZ2, SMAD4, EIF5, MPP1, CFL1, RPL28, SCAMP1, MAP2K3, MYL6, RPL27A, RAB1A, RNH1, SSRP1, SMAP2, PKM, TRIM28, CSNK2A2, VPS4B, RPS16, KLC2, STIP1, PPP1R7, SEPTIN11, ACLY, KIDINS220,
PGK1, ASPSCR1, DNAJB1, ATP6V1C1, NRBP1, STARD10, MRPS6, PLEKHA5, ITGB4, KRT10, PRPS2, RBX1, SMC3, STX16, FN1, MDH2, VPS26A, RPS7, VPS37B, FLNA, VPS25, SQOR, OSBPL10, ARF1, DRG1,
IPCEF1, PTPN1, FARSB, EPCAM, EIF4A1, TGM2, PITPNB, RPN1, DYNC1I2, HSDL2, TRAPPC4, RPA2, SCRIB, BCCIP, PCNA, MCC, SEC24C, ITGA6, VAMP8, CPSF6, CHMP4B, COMMD3, MYOF, SPECC1L, FRMPD3,
VPS16, RBBP4, SCAMP3, CLTA, ATF6, TLN2, SARNP, PTGES2, KIF1A, VPS36, CYFIP1, HMGB1, ERLIN2, KANK2, STAG1, CORO1B, PSMG2, PRPF4, UBC, SNX2, ZFPL1, ANXA4, AKT1, RAC2, VAC14,
WASF2, CNOT1, MDN1, EHD4, EXOC2, NAPA, MACF1, AIDA, CYTH2, HLA-A, UBE2N, SFT2D3, MAPK8IP3, SMC1A, AKR1C1, SLC25A1, PGAM5, CNN2, ADAP1, PGAM1, YBX1, RTCB, CPT1A, RAPGEF4, ZWINT,
IST1, ARHGAP8, FNBP1L, ALDH1B1, TTLL12, TUBB4B, TJP1, ACP1, PDHB, RPLP2, DIMT1, FSCN1, ACTR3, CDK5, EIF3B, YWHAH, TAGLN2, CAND1, IGF2R, DCTN1, PRPF19, MYO1E, ANXA1, PSMG1, GART,
STX5, RAB23, MAPK3, RAP2B, RABL6, VPS29, PPID, PRKAB1, DGKQ, ZC3H15, RPL23A, ARAP1, USE1, QKI, STAT1, IKBKE, ARCN1, HSPA1B, ABR, DDX6, DCTN3, DDX1, GSK3B, CCDC50, PAFAH1B2,
SNX13, RAB43, TPX2, VPS35, PPP5C, SNX1, ARF6, COPA, OLA1, KRT31, SRSF1, HNRNPDL, BAZ1B, TBC1D4, CLIC5, CHD3, LRRC59, BROX, VASP, MYO7B, STXBP2, SMC2, ERAP1, CHMP5, ANXA11,
STX4, CHMP2A, SEPTIN7, SEC23B, ATXN1, TMED10, PHGDH, RTRAF, CPNE1, PHB2, PUF60, PLEKHH1, EPN1, RAB3GAP1, EEF1B2, PSMA5, COG4, NAA15, TJP2, SEPTIN14, ACTB, CBX3, GTPBP4, UHRF1, MAPK1,
DAB2, SMCHD1, PSMA6, LRBA, TRAP1, DGKK, EIF2B2, RANBP17, DSTN, MYH10, RHOA, PICALM, BIN1, PKN2, TPD52, HSD17B4, HLA-H, EIF4H, ARF5, COMT, GNAI2, RPL35, YWHAE, ESYT2, PLLP,
YES1, GCN1, LGMN, PPP2R1A, PSMB5, FUS, EFTUD2, PA2G4, RAB33B, KIF20B, SLC25A3, AP1B1, XPO4, SMC4, RAB19, NUCLEOLIN, CAP1, BET1, GAPDH, HLA-B, WASL, DLD, EPS8, RABEP1, TPD52L2,
CCND1, SGPL1, ARL2, RAB9A, SIGMAR1, CSNK2A1, PHLDB1, LDHA, RAE1, RAB6A, STAT3, PRKAR2A, MRPS23, TTC39B, RPS25, PTGES3, PDCD4, SFXN1, SF3A3, RAB21, YWHAQ, SNF8, MCM6, RALY, VSNL1,
CHP1, GSTK1, NIBAN2, ELAVL1, MAP4, TEC, RPA1, NSDHL, CYTH1, SNX4, IDI1, EPHA2, ITGAV, NAPG, USP15, BZW1, ATG7, ACSL3, HNRNPH2, RAB5C, PRKDC, CDK1, SRP14, SRP54, PSMB1,
KRT2, ARPC4, ENO1, NDUFA5, ATP6V1H, DIAPH1, KLC1, RAB11A, EPB41, RAP1GDS1, LRCH4, CAB39, ACACA, ATG5, RIF1, IPO5, SYK, STOM, PPP1CB, PI4KA, TFRC, ESYT1, ZYX, HSPG2, IGF2BP3,
CISD2, PLS1, COPE, HCFC1, PDS5B, PDS5A, RAP1A, SNRPD3, ADAM10, PIK3R1, CAPZB, DST, RAB2A, DTYMK, ARF4, MRPS34, CSNK2B, NCAPG, PIGS, EPB41L2, RINT1, RBM12, SPTBN1, USP9X, PTK2,
HOOK1, RPL36, NPM1, CDC5L, ASAH1, LAMP1, TMEM33, VAV2, VAMP3, SRP9, IQGAP1, HADHB, UCK2, ITGB1, RCC1, RAB8A, RACK1, CUL3, RANBP1, ATP6V1E1, TXLNG, RRAS2, CSNK1A1, AIMP2, RPS10,
SNAP23, SET, STEAP3, PSMC6, CD9, IPO4, FGD4, USH1C, ARPC3, EIF2B5, ARL6IP1, DCTN2, STX17, LASP1, TUBB6, CKAP5, ATP6V0D1, RMND1, REPS1, RALA, ATP5F1B, ACAP2, RCC2, PDIA6, EXOC7,
G6PD, ARL1, SYNE2, COPB2, TARS1, SNRPE, PITPNA, PDCD6IP, KARS1, PPP1CA, LGALS1, RPS26, ANXA5, RPS23, GOLPH3, EMG1, EIF2S3, SNU13, EPS8L2, CASK, DDX47, SSBP1, COPB1, GAA, NUP50,
YWHAG, C1QBP, NDUFA9, PSMD11, CCT2, POLR1C, ULK3, SRPK1, TXLNA, TAP1, SF1, LSM12, RANGAP1, KRAS, MCM2, STAMBPL1, ARHGEF1, PDZD8, SEPTIN9, STAM, NOP58, COPG1, RABL3, MYH9, SEC61B,
APP, ADD1, ALYREF, RAB17, NTPCR, RPS15, TRIM24, SLC3A2, SRP72, BZW2, ACOT11, RAB11B, PLIN3, NUDT4, VAPB, RAB5A, PLA2G4A, GBF1, RAN, NUP155, ZWILCH, DUSP23, SLC25A33, LGALS3, AP2M1,
CCT4, STOML2, HLA-C, SDF4, SCFD2, NCBP1, ACTN4, ECSIT, MYH14, KPNA2, VPS28, CORO1C, MRPS28, DHX30, TFAM, GLUD1, SLC25A5, SEPTIN10, ZFYVE1, EIF5B, PPM1A, RSU1, RALB, RAC1, CDC42,
SEC23A, H1-5, NDUFV2, SND1, ANXA7, FEN1, CLTB, FASN, PDCD6, SHB, DNMBP, CLNS1A, RPL31, MRPL13, EPS8L3, TKT, HGS, LCP1, ABCF1, OSBP, STX12, XRCC6, SNX14, HMGA1, PLEKHF2,
PSEN1, AGPS, VTA1, SSB, SUB1, MOSPD2, GNA11, SNRNP70, SLC30A9, ANXA3, SPTAN1, YWHAB, ARF3, GOSR2, APOBEC3C, ARHGAP35, DOCK6, NRAS, NDUFS3, SACM1L, PLEK2, ELMO3, VPS4A, GOLIM4, NIPSNAP2,
CELF2, IQGAP3, KIF5B, FAR2, RAB7A, SEL1L, GRIPAP1, CCT5, GSTO1, ETHE1, LLGL2, GRB2, RPS6KA5, MYO18A, RRAS, RPL7, RAB14, PSMB2, PRMT1, BCAP29, XRCC5, HSPA5, TMOD3, AP2B1, VAPA,
CADPS2, SF3B1, MAPK8, VTI1A, ERLIN1, EIF3K, ARHGEF10L, SIPA1, PDAP1, NUP205, BLOC1S5, DIDO1, KRT18, HNRNPF, SCFD1, CNPY3, RPL4, FAU, RPL5, MSN, NSF, EEF1AKMT3, DOCK1, RACGAP1, MAPK7,
LMO7, SNX3, MAPRE1, DNM2, TOM1, RPL12, UCHL3, IMPDH2, B3GAT3, PRDX6, VHL, EIF2B3, MAPKAPK3, TPR, BAZ1A, CSE1L, URGCP, MX1, IQGAP2, ATP5F1C, USP8, ATP6V1D, EXOC6, EXOC1, DYNC1H1,
EXOC8, GMPS, ATP6V1A, SYNCRIP, MAD2L1
